Organism: Homo sapiens
Source: Harmonizome dataset PFOCR Pathway Figure Associations 2024
Set type: pathway
Association: protein-pathway associations extracted from figures in published literature
Measurement: association by literature curation

Genes (11):
- PPARA (peroxisome proliferator activated receptor alpha)
- ULK1 (unc-51 like autophagy activating kinase 1)
- STAT3 (signal transducer and activator of transcription 3)
- MT-CO1 (mitochondrially encoded cytochrome c oxidase I)
- HCAR2 (hydroxycarboxylic acid receptor 2)
- LAMP2 (lysosome associated membrane protein 2)
- TFEB (transcription factor EB)
- FOXO1 (forkhead box O1)
- NLRP3 (NLR family pyrin domain containing 3)
- FOXO3 (forkhead box O3)
- RHO (rhodopsin)

Set: PMC10779133__F4
Signaling functions of KBs and KD for anti-neuroinflammation and autophagic flux (Pathway Figure Optical Character Recognition, )
Study: PMC10779133
Link: https://pfocr.wikipathways.org/figures/PMC10779133__F4.html
